Organism: Caenorhabditis elegans
Source: WormEnrichr library Coexpression Predicted GO Biological Process 2018
Set type: genes predicted for the term from their co-expression with genes already linked to it

Genes (200):
lite-1, ncx-5, ckr-2, lgc-46, gcy-8, gar-1, rab-3, glr-5, mec-9, gcy-23, osm-1, abts-3, tbc-8, sulp-1, cpna-4, irk-1, mec-1, ncx-4, unc-7, olrn-1, lgc-57, egl-2, dop-2, unc-36, snn-1,
plc-1, F21D12.3, tyra-3, npr-16, M03C11.1, egl-10, unc-18, unc-10, gcy-15, pde-4, daf-38, ser-7, deg-3, lgc-39, egl-19, acy-1, unc-64, npr-18, egl-47, lgc-56, kvs-1, amt-2, unc-73, ptl-1, unc-13,
kcc-2, unc-103, unc-2, scd-2, qui-1, dop-5, cab-1, gpcp-1, cpna-5, daf-37, glc-3, snt-4, lad-2, cat-1, grk-2, che-12, ckk-1, acr-12, egl-3, unc-41, klu-1, madd-4, gar-2, ift-139, snt-3,
unc-25, tig-2, glr-1, ptp-3, lgc-30, pde-3, sta-1, eat-4, ubc-17, trp-2, inpp-1, aex-3, tax-6, rga-6, snt-1, gpa-2, slo-2, flp-18, nca-2, F10E7.9, jnk-1, unc-9, tpa-1, cho-1, mgl-3,
lgc-38, aat-5, F54C9.7, dgk-1, lgc-41, clip-1, syd-1, daf-7, slo-1, glr-3, lgc-4, lgc-58, tyra-2, npr-3, unc-31, unc-17, ida-1, acy-2, gpa-3, unc-79, che-3, nlp-14, snt-7, ccb-1, mec-18,
nmr-1, gcy-32, lim-4, mec-7, flp-9, unc-77, twk-43, amt-3, pde-1, rimb-1, klu-2, jph-1, gcy-18, unc-104, tbc-18, dyn-1, kcnl-2, npr-28, cwp-5, tmc-1, sol-1, mec-4, npr-4, che-11, twk-17,
avr-14, mapk-15, bug-1, cdka-1, dop-1, pdfr-1, gbb-1, cmk-1, cal-4, snet-1, cca-1, cha-1, kin-1, tbc-16, ser-2, ser-3, trp-1, tag-180, acr-2, unc-8, lin-14, trk-1, tom-1, unc-80, marc-5,
ubc-21, dop-3, rbf-1, nhr-6, unc-14, mod-1, frm-3, camt-1, gnrr-4, mps-1, npr-27, cdkl-1, sad-1, mgl-2, gbb-2, unc-58, daf-5, egl-21, lgc-50, flp-1, sbt-1, lron-14, egl-8, gpa-7, ceh-24

Set: cyclic nucleotide biosynthetic process (GO:0009190)
